# CCDC71

Organism: Homo sapiens
Source: miEAA, miRTarBase mature

microRNAs (4):
- hsa-miR-124-3p
- hsa-let-7b-5p
- hsa-miR-744-5p
- hsa-miR-218-5p
